Organism: Homo sapiens
Source: MSigDB 2026.2.Hs, GO biological process

Members (162):
EPS8, ARHGAP28, INF2, WASHC3, COBL, ADD1, MICAL2, LMOD3, CFL2, FCHSD1, ARFGEF1, ABL1, ARPC2, EVL, FHDC1, VASP, ABITRAM, KANK3, ESAM, TMOD3, MICAL1, CYFIP2, ABI1, ANG, ARHGAP35,
SH3BP1, ARF6, LIMA1, ADD3, KANK1, WASF1, NCKAP1, SLIT2, FLII, SSH3, ARHGAP6, PRKCE, MIR214, HAX1, CATIP, DSTN, CARMIL2, PFN2, CAPZA3, MSRB2, TMOD1, LMOD1, F2RL1, HIP1R, ADD2,
SSH2, ARHGAP18, FCHSD2, ARPC4, MTPN, DIAPH3, ALOX15, MICAL3, KANK2, NCK2, CCL24, TWF2, SCIN, GSN, JAK2, PREX1, NAA80, PAK3, DIAPH2, CTTN, HCK, ASB2, WASL, TENM1, GHSR,
AIF1, BIN1, PLEKHH2, PRKCD, KANK4, CAPZB, MICALL2, PTK2B, COTL1, CAPZA2, VIL1, DAAM2, BAIAP2L2, MSRB1, PLEKHG2, BRK1, WASHC5, CDC42EP2, SWAP70, CAPZA1, TMOD2, PFN3, WIPF1, PPP1R9B, CCR7,
PYCARD, MYADM, AVIL, GHRL, TRIOBP, CSF3, ARPC5L, NCK1, CXCL12, NCKAP1L, TMSB4X, SNX9, TMOD4, CDC42EP4, DIAPH1, ENAH, CYFIP1, ARHGAP40, CCL11, BAG4, CRACD, TTC17, ACTN2, CCL21, CYRIA,
CYRIB, LATS1, WASHC2C, CORO7, BAIAP2, TWF1, ARPC5, RAC1, SVIL, SEMA5A, ABI2, CCL26, CDC42EP5, LMOD2, PLEK, CFL1, FAM107A, HCLS1, CDC42EP1, WAS, WASF3, CDC42EP3, PIK3CA, CARMIL1, TMSB4Y,
CAPG, C15orf62, RDX, GBA2, RASA1, FER, SSH1, PFN1, WDR1, BAIAP2L1, PDXP, VILL

Gene set: GOBP_ACTIN_POLYMERIZATION_OR_DEPOLYMERIZATION
actin polymerization or depolymerization
Exact source: GO:0008154
